Phenotype: Abnormal gastric mucosa morphology
Species: Homo sapiens
Database: Human Phenotype Ontology gene annotations
Description: An abnormality of the gastric mucous membrane.
Identifier: HP:0004295
Synonyms: Abnormality of the gastric mucosa; Abnormality of the mucous membrane layer of stomach
Parent terms: is a Abnormal stomach morphology
Child terms with annotated genes: Gastric ulcer (6); Gastritis (24)

Genes with this phenotype in their diseases (20):
- ABCC2 (ATP binding cassette subfamily C member 2): Dubin-Johnson syndrome (ORPHA:234, frequent)
- BAZ1B (bromodomain adjacent to zinc finger domain 1B): Williams syndrome (ORPHA:904, occasional)
- BUD23 (BUD23 rRNA methyltransferase and ribosome maturation factor): Williams syndrome (ORPHA:904, occasional)
- CLIP2 (CAP-Gly domain containing linker protein 2): Williams syndrome (ORPHA:904, occasional)
- DNAJC30 (DnaJ heat shock protein family (Hsp40) member C30): Williams syndrome (ORPHA:904, occasional)
- EIF4H (eukaryotic translation initiation factor 4H): Williams syndrome (ORPHA:904, occasional)
- ELN (elastin): Williams syndrome (ORPHA:904, occasional)
- FKBP6 (FKBP prolyl isomerase family member 6 (inactive)): Williams syndrome (ORPHA:904, occasional)
- GTF2I (general transcription factor IIi): Williams syndrome (ORPHA:904, occasional)
- GTF2IRD1 (GTF2I repeat domain containing 1): Williams syndrome (ORPHA:904, occasional)
- GTF2IRD2 (GTF2I repeat domain containing 2): Williams syndrome (ORPHA:904, occasional)
- LBR (lamin B receptor): Reynolds syndrome (ORPHA:779, very frequent)
- LIMK1 (LIM domain kinase 1): Williams syndrome (ORPHA:904, occasional)
- METTL27 (methyltransferase like 27): Williams syndrome (ORPHA:904, occasional)
- NCF1 (neutrophil cytosolic factor 1): Williams syndrome (ORPHA:904, occasional)
- RFC2 (replication factor C subunit 2): Williams syndrome (ORPHA:904, occasional)
- STX1A (syntaxin 1A): Williams syndrome (ORPHA:904, occasional)
- TBL2 (transducin beta like 2): Williams syndrome (ORPHA:904, occasional)
- TMEM270 (transmembrane protein 270): Williams syndrome (ORPHA:904, occasional)
- VPS37D (VPS37D subunit of ESCRT-I): Williams syndrome (ORPHA:904, occasional)

Further genes annotated to more specific terms (29):
WFS1, FOCAD, IGHG2, RAB32, CDH1, ITPR3, CASP10, IGKC, NFKB1, FOXP3, RIPK1, SYK, ELF4, LRBA, SKIC3, TRAF3, SKIC2, FAS, CISD2, FASLG, CARD8, IFIH1, IPO8, CTLA4, DEF6,
ARID1B, PLA2G4A, STAT3, AIRE
